Set: DNA-directed 5'-3' RNA polymerase activity (GO:0003899)
Species: Caenorhabditis elegans
Database: WormEnrichr library GO Molecular Function 2018
Set type: genes annotated to a Gene Ontology molecular function

Genes (31):
ama-1, F10E9.4, let-611, M106.7, pri-1, pri-2, rpac-19, rpac-40, rpb-10, rpb-11, rpb-12, rpb-2, rpb-3, rpb-4, rpb-5, rpb-6, rpb-7, rpb-8, rpb-9, rpc-1, rpc-11, rpc-2, rpc-25, rpoa-1, rpoa-12,
rpoa-2, rpoa-49, rpom-1, T24C4.5, W06E11.1, W09C3.4
